respiratory chain complex I
Drosophila melanogaster, Gene Ontology annotations

Respiratory chain complex I is an enzyme of the respiratory chain. It consists of several polypeptide chains and is L-shaped, with a horizontal arm lying in the membrane and a vertical arm that projects into the matrix. The electrons of NADH enter the chain at this complex.

Identifier: GO:0045271
Synonyms: NADH dehydrogenase (ubiquinone) complex; NADH dehydrogenase complex (ubiquinone); NADH-Q oxidoreductase complex
Parent terms: is a NADH dehydrogenase complex; is a respiratory chain complex; is a transmembrane transporter complex
Aspect: cellular component
Evidence codes: IBA biological aspect of ancestor; IDA direct assay; IEA electronic annotation; IMP mutant phenotype; IPI physical interaction; ISS sequence or structural similarity; NAS non-traceable author statement

Genes annotated directly (53):
- CG11815 (uncharacterized protein): part of, IEA
- CG12464 (uncharacterized protein): part of, IEA
- CG40472 (uncharacterized protein): part of, NAS PMID:18315839; NAS PMID:31485716; IDA PMID:36622099; IPI PMID:36952377; 3 more
- CG43346 (uncharacterized protein): part of, IEA
- mt:ND1 (mitochondrial NADH-ubiquinone oxidoreductase chain 1): part of, NAS PMID:31485716; IDA PMID:34386730; IDA PMID:36622099; IPI PMID:36952377; 2 more
- mt:ND2 (mitochondrial NADH-ubiquinone oxidoreductase chain 2): part of, IMP PMID:25085991; NAS PMID:31485716; IDA PMID:36622099; IPI PMID:36952377; 2 more
- mt:ND3 (mitochondrial NADH-ubiquinone oxidoreductase chain 3): part of, NAS PMID:31485716; IDA PMID:36622099; IPI PMID:36952377; ISS; 1 more
- mt:ND4 (mitochondrial NADH-ubiquinone oxidoreductase chain 4): part of, NAS PMID:31485716; IDA PMID:36622099; IPI PMID:36952377; ISS; 1 more
- mt:ND4L (mitochondrial NADH-ubiquinone oxidoreductase chain 4L): part of, NAS PMID:31485716; IDA PMID:36622099; IPI PMID:36952377; IBA
- mt:ND5 (mitochondrial NADH-ubiquinone oxidoreductase chain 5): part of, NAS PMID:31485716; IDA PMID:36622099; IPI PMID:36952377; ISS; 1 more
- mt:ND6 (mitochondrial NADH-ubiquinone oxidoreductase chain 6): part of, NAS PMID:31485716; IDA PMID:36622099; IPI PMID:36952377
- ND-13A (NADH dehydrogenase (ubiquinone) 13 kDa A subunit): part of, NAS PMID:18315839; NAS PMID:31485716; IDA PMID:36622099; IPI PMID:36952377; 2 more
- ND-13B (NADH dehydrogenase (ubiquinone) 13 kDa B subunit): part of, NAS PMID:18315839; NAS PMID:31485716; IDA PMID:36622099; IPI PMID:36952377; 2 more
- ND-15 (NADH dehydrogenase (ubiquinone) 15 kDa subunit): part of, NAS PMID:18315839; NAS PMID:31485716; IDA PMID:34386730; IDA PMID:36622099; 2 more
- ND-18 (NADH dehydrogenase (ubiquinone) 18 kDa subunit): part of, NAS PMID:18315839; NAS PMID:31485716; IDA PMID:36622099; IPI PMID:36952377; 1 more
- ND-19 (NADH dehydrogenase (ubiquinone) 19 kDa subunit): part of, NAS PMID:18315839; NAS PMID:31485716; IDA PMID:34386730; IDA PMID:36622099; 4 more
- ND-20 (NADH dehydrogenase (ubiquinone) 20 kDa subunit): part of, NAS PMID:18315839; NAS PMID:31485716; IDA PMID:34386730; IDA PMID:36622099; 3 more
- ND-20L (NADH dehydrogenase (ubiquinone) 20 kDa subunit-like): part of, IDA PMID:34386730; ISS; IBA
- ND-23 (NADH dehydrogenase (ubiquinone) 23 kDa subunit): part of, NAS PMID:18315839; NAS PMID:31485716; IDA PMID:34386730; IDA PMID:36622099; 2 more
- ND-24 (NADH dehydrogenase (ubiquinone) 24 kDa subunit): part of, NAS PMID:18315839; NAS PMID:31485716; IPI PMID:36952377; IBA; 2 more
- ND-24L (NADH dehydrogenase (ubiquinone) 24 kDa subunit-like): part of, ISS; IBA; IEA
- ND-30 (NADH dehydrogenase (ubiquinone) 30 kDa subunit): part of, NAS PMID:18315839; NAS PMID:31485716; IDA PMID:34386730; IDA PMID:36622099; 3 more
- ND-39 (NADH dehydrogenase (ubiquinone) 39 kDa subunit): part of, NAS PMID:18315839; NAS PMID:31485716; IDA PMID:36622099; IPI PMID:36952377; 1 more
- ND-42 (NADH dehydrogenase (ubiquinone) 42 kDa subunit): part of, NAS PMID:18315839; NAS PMID:31485716; IDA PMID:36622099; IPI PMID:36952377; 1 more
- ND-49 (NADH dehydrogenase (ubiquinone) 49 kDa subunit): part of, NAS PMID:18315839; NAS PMID:31485716; IDA PMID:36622099; IPI PMID:36952377; 2 more
- ND-49L (NADH dehydrogenase (ubiquinone) 49 kDa subunit-like): part of, ISS; IBA
- ND-51 (NADH dehydrogenase (ubiquinone) 51 kDa subunit): part of, NAS PMID:18315839; NAS PMID:31485716; IDA PMID:34386730; IDA PMID:36622099; 4 more
- ND-51L1 (NADH dehydrogenase (ubiquinone) 51 kDa subunit-like 1): part of, IDA PMID:34386730; IBA; IEA
- ND-51L2 (NADH dehydrogenase (ubiquinone) 51 kDa subunit-like 2): part of, ISS; IBA
- ND-75 (NADH dehydrogenase (ubiquinone) 75 kDa subunit): part of, NAS PMID:18315839; NAS PMID:31485716; IDA PMID:36622099; IPI PMID:36952377; 3 more
- ND-ACP (NADH dehydrogenase (ubiquinone) acyl carrier protein): part of, NAS PMID:18315839; NAS PMID:31485716; IDA PMID:36622099; IPI PMID:36952377; 3 more
- ND-AGGG (NADH dehydrogenase (ubiquinone) AGGG subunit): part of, NAS PMID:18315839; NAS PMID:31485716; IDA PMID:36622099; IPI PMID:36952377; 3 more
- ND-ASHI (NADH dehydrogenase (ubiquinone) ASHI subunit): part of, NAS PMID:18315839; IDA PMID:34386730; IDA PMID:36622099; IPI PMID:36952377; 3 more
- ND-B12 (NADH dehydrogenase (ubiquinone) B12 subunit): part of, NAS PMID:31485716; IDA PMID:36622099; IPI PMID:36952377; ISS; 2 more
- ND-B14 (NADH dehydrogenase (ubiquinone) B14 subunit): part of, NAS PMID:18315839; NAS PMID:31485716; IDA PMID:36622099; IPI PMID:36952377; 3 more
- ND-B14.5A (NADH dehydrogenase (ubiquinone) B14.5 A subunit): part of, NAS PMID:18315839; NAS PMID:31485716; IDA PMID:36622099; IPI PMID:36952377; 2 more
- ND-B14.5AL (NADH dehydrogenase (ubiquinone) B14.5 A subunit-like): part of, IBA
- ND-B14.5B (NADH dehydrogenase (ubiquinone) B14.5 B subunit): part of, NAS PMID:18315839; NAS PMID:31485716; IDA PMID:36622099; IPI PMID:36952377; 2 more
- ND-B14.7 (NADH dehydrogenase (ubiquinone) B14.7 subunit): part of, NAS PMID:18315839; NAS PMID:31485716; IDA PMID:34386730; IDA PMID:36622099; 4 more
- ND-B15 (NADH dehydrogenase (ubiquinone) B15 subunit): part of, NAS PMID:18315839; NAS PMID:31485716; IDA PMID:36622099; IPI PMID:36952377; 2 more
- ND-B16.6 (NADH dehydrogenase (ubiquinone) B16.6 subunit): part of, NAS PMID:18315839; NAS PMID:31485716; IDA PMID:36622099; IPI PMID:36952377; 3 more
- ND-B17 (NADH dehydrogenase (ubiquinone) B17 subunit): part of, NAS PMID:18315839; NAS PMID:31485716; IDA PMID:36622099; IPI PMID:36952377; 1 more
- ND-B17.2 (NADH dehydrogenase (ubiquinone) B17.2 subunit): part of, NAS PMID:18315839; NAS PMID:31485716; IDA PMID:36622099; IPI PMID:36952377; 3 more
- ND-B18 (NADH dehydrogenase (ubiquinone) B18 subunit): part of, NAS PMID:18315839; NAS PMID:31485716; IDA PMID:36622099; IPI PMID:36952377; 2 more
- ND-B22 (NADH dehydrogenase (ubiquinone) B22 subunit): part of, NAS PMID:18315839; NAS PMID:31485716; IDA PMID:36622099; IPI PMID:36952377; 2 more
- ND-B8 (NADH dehydrogenase (ubiquinone) B8 subunit): part of, NAS PMID:18315839; NAS PMID:31485716; IPI PMID:36952377; ISS; 1 more
- ND-MNLL (NADH dehydrogenase (ubiquinone) MNLL subunit): part of, NAS PMID:18315839; NAS PMID:31485716; IDA PMID:36622099; IPI PMID:36952377; 2 more
- ND-MWFE (NADH dehydrogenase (ubiquinone) MWFE subunit): part of, NAS PMID:18315839; NAS PMID:31485716; IDA PMID:36622099; IPI PMID:36952377; 2 more
- ND-PDSW (NADH dehydrogenase (ubiquinone) PDSW subunit): part of, NAS PMID:18315839; NAS PMID:31485716; IDA PMID:36622099; IPI PMID:36952377; 3 more
- ND-SGDH (NADH dehydrogenase (ubiquinone) SGDH subunit): part of, NAS PMID:18315839; NAS PMID:31485716; IDA PMID:34386730; IDA PMID:36622099; 3 more
- NdufA3 (NADH:ubiquinone oxidoreductase subunit A3): part of, IDA PMID:36622099; IPI PMID:36952377
- NdufV3 (NADH:ubiquinone oxidoreductase subunit V3): part of, NAS PMID:31485716; IDA PMID:34386730; IDA PMID:36622099; IPI PMID:36952377; 1 more
- NP15.6 (NP15.6): part of, NAS PMID:31485716; IDA PMID:36622099; IPI PMID:36952377; ISS; 1 more
